microRNA set: BTG1
Species: Homo sapiens
Database: miEAA, miRTarBase mature

microRNAs (88):
hsa-let-7a-3p, hsa-let-7b-3p, hsa-let-7f-1-3p, hsa-let-7f-2-3p, hsa-miR-1185-1-3p, hsa-miR-1185-2-3p, hsa-miR-1227-3p, hsa-miR-1264, hsa-miR-127-5p, hsa-miR-1284, hsa-miR-130a-3p, hsa-miR-130b-3p, hsa-miR-145-5p, hsa-miR-19a-3p, hsa-miR-19a-5p, hsa-miR-19b-3p, hsa-miR-203a-3p, hsa-miR-2054, hsa-miR-217-5p, hsa-miR-22-3p, hsa-miR-2467-3p, hsa-miR-2681-5p, hsa-miR-26b-5p, hsa-miR-300, hsa-miR-301a-3p,
hsa-miR-301a-5p, hsa-miR-301b-3p, hsa-miR-302a-3p, hsa-miR-302b-3p, hsa-miR-302c-3p, hsa-miR-302d-3p, hsa-miR-302e, hsa-miR-3158-5p, hsa-miR-3180-5p, hsa-miR-331-3p, hsa-miR-3606-3p, hsa-miR-3666, hsa-miR-3678-3p, hsa-miR-372-3p, hsa-miR-373-3p, hsa-miR-381-3p, hsa-miR-3919, hsa-miR-4282, hsa-miR-4295, hsa-miR-4418, hsa-miR-4436b-5p, hsa-miR-454-3p, hsa-miR-4635, hsa-miR-4666a-3p, hsa-miR-4671-3p,
hsa-miR-4699-3p, hsa-miR-4786-3p, hsa-miR-4789-5p, hsa-miR-484, hsa-miR-498-5p, hsa-miR-509-3-5p, hsa-miR-509-5p, hsa-miR-510-3p, hsa-miR-513a-3p, hsa-miR-513c-3p, hsa-miR-5195-3p, hsa-miR-519a-3p, hsa-miR-519b-3p, hsa-miR-519c-3p, hsa-miR-520a-3p, hsa-miR-520b-3p, hsa-miR-520c-3p, hsa-miR-520d-3p, hsa-miR-520e-3p, hsa-miR-548az-5p, hsa-miR-548n, hsa-miR-548t-5p, hsa-miR-550b-2-5p, hsa-miR-5580-3p, hsa-miR-5683,
hsa-miR-581, hsa-miR-6068, hsa-miR-633, hsa-miR-643, hsa-miR-6512-5p, hsa-miR-6513-3p, hsa-miR-6801-3p, hsa-miR-6807-3p, hsa-miR-6810-3p, hsa-miR-6826-3p, hsa-miR-6844, hsa-miR-7843-3p, hsa-miR-98-3p
